Organism: Mus musculus
Source: Alliance of Genome Resources disease annotations
Evidence codes: IEA electronic annotation

Associated genes (1):
- Cux2 (cut-like homeobox 2): implicated via orthology, IEA based on CUX2 (Hsa)

Disease: developmental and epileptic encephalopathy 67
A developmental and epileptic encephalopathy characterized by onset in the first months of lifes of seizures, global developmental delay with impaired motor and intellectual development, poor or absent speech, movement disorders, and stereotypic or autistic behavior that has material basis in heterozygous mutation in the CUX2 gene on chromosome 12q24.11-q24.12.
Identifier: DOID:0112203
Synonyms: CUX2-related condition; DEE67; early infantile epileptic encephalopathy 67; EIEE67
Parent terms: is a early infantile epileptic encephalopathy; is a autosomal dominant disease; is a developmental and epileptic encephalopathy
